Organism: Mus musculus
Source: TransmiR v3, ChIP-seq

Level 1: binding at a predicted promoter (1):
mmu-mir-101c

Transcription factor: Carm1 (coactivator-associated arginine methyltransferase 1)
